Gene set: Netrin-mediated signaling events
Species: Homo sapiens
Database: Harmonizome dataset PID Pathways
Link: http://public.ndexbio.org/#/network/716a3d34-6194-11e5-8ac5-06603eb7f303
Set type: pathway
Association: protein-pathway associations from curated pathways
Measurement: association by literature curation

Genes (30):
MAP2K1 RHOA ELMO1 MAPK3 RAC1 NCK1 PIK3CA DOCK1 WASL MAP2K2 PITPNA DCC MAP1B CAMK2A UNC5C MYO10 SRC DAPK1 YES1 BCAR1 NTN1 PLCG1 MAPK1 PIK3R1 CDC42
TRIO UNC5A FYN PAK1 UNC5B
